acetylcholine binding
Drosophila melanogaster, Gene Ontology annotations

Binding to acetylcholine, an acetic acid ester of the organic base choline that functions as a neurotransmitter, released at the synapses of parasympathetic nerves and at neuromuscular junctions.

Identifier: GO:0042166
Parent terms: is a cation binding
Aspect: molecular function
Evidence codes: IDA direct assay

Genes annotated directly (1):
- nAChRalpha5 (nicotinic Acetylcholine Receptor alpha5): enables, IDA PMID:15781463
